Organism: Caenorhabditis elegans
Source: WormBase phenotype annotations

Genes whose perturbation gives this phenotype (7):
- unc-89 (Muscle M-line assembly protein unc-89): (allele) WBPaper00001709
- phm-3: (allele) WBPaper00001709
- chn-1 (E3 ubiquitin-protein ligase CHIP): (allele) WBPaper00006537
- T09B4.2 (Torsin-1B): (allele) WBPaper00006537
- fbxl-1 (F-box/LRR-repeat protein fbxl-1): (allele) WBPaper00064447
- eat-6 (Sodium/potassium-transporting ATPase subunit alpha): (allele) WBPaper00001709
- eat-17 (Rab GTPase-activating protein eat-17): (allele) WB:WBVar00000058

Further genes annotated to more specific terms (2):
- inx-6 (Innexin-6)
- vav-1 (Protein vav;Protein vav-1)

Phenotype: pharyngeal contraction defective
Any defects in the muscle contractions that control feeding. Contractions are necessary for bacterial uptake from the surrounding environment.
Identifier: WBPhenotype:0000747
Parent terms: is a pharyngeal contraction variant
Child terms with annotated genes: corpus contraction defect (2)
